hereditary lymphedema ID
Rattus norvegicus, Alliance of Genome Resources disease annotations

A hereditary lymphedema characterized by autosomal dominant inheritance that has material basis in mutation in the VEGFC gene on chromosome 4q34.

Identifier: DOID:0070209
Synonyms: LMPH1D; LYMPHATIC MALFORMATION 4
Parent terms: is a hereditary lymphedema; is a autosomal dominant disease
Evidence codes: IEA electronic annotation

Associated genes (1):
- Vegfc (vascular endothelial growth factor C): implicated via orthology, IEA based on VEGFC (Hsa)
